# Symptomatic Infantile Spasms

Organism: Homo sapiens
Source: DisGeNET, curated associations
Class: Disease or Syndrome

Associated genes (6):
- POMC (proopiomelanocortin): score 0.31; CTD; 20 papers
- CRH (corticotropin releasing hormone): score 0.30; CTD; 1 papers
- HSD17B4 (hydroxysteroid 17-beta dehydrogenase 4): score 0.30; CTD; 1 papers
- TSC1 (TSC complex subunit 1): score 0.30; CTD; 1 papers
- TSC2 (TSC complex subunit 2): score 0.30; CTD; 1 papers
- UPB1 (beta-ureidopropionase 1): score 0.30; CTD; 1 papers

UMLS: C0393699
